HP_DELAYED_GROSS_MOTOR_DEVELOPMENT
Homo sapiens, MSigDB 2026.2.Hs, Human Phenotype Ontology

Delayed gross motor development. A type of motor delay characterized by a delay in acquiring the ability to control the large muscles of the body for walking, running, sitting, and crawling. [https://orcid.org/0000-0002-0736-9199]

Exact source: HP:0002194

Members (551):
ABCA2, ABCB7, ACBD6, ACTA1, ACTN2, ADARB1, ADCY5, ADGRL1, AGO1, AHDC1, AHI1, ALG12, ALMS1, ALS2, AMN, AMPD2, AP1S2, AP3B2, AP4B1, AP4E1, AP4S1, APC2, ARID1B, ARID2, ARL13B,
ASCC3, ASPNAT, ASXL3, ATG5, ATG7, ATP10A, ATP13A2, ATP1A1, ATP6V0A1, ATP6V1A, ATXN7L3, BAIAP2, BCAS3, BCL11A, BCL11B, BCORL1, BIN1, BMP1, BORCS8, BRAT1, BSND, CACNA1C, CACNA1G, CADM3, CAMK2A,
CARS1, CASK, CCBE1, CCDC134, CCDC22, CCNK, CCT3, CDC40, CDH2, CDK10, CDK13, CDKL5, CELF2, CFAP20, CFL2, CHAMP1, CHASERR, CHD3, CHKA, CHMP1A, CHRNB1, CHRND, CHST14, CHST3, CIT,
CLCN3, CLCN7, CLCNKA, CLCNKB, CLDN11, CLP1, CLPB, CNKSR2, CNOT3, CNTNAP2, COASY, COG1, COL12A1, COL1A1, COL1A2, COL25A1, COL2A1, COL3A1, COL4A2, COL6A2, COL6A3, COPB1, COX18, CPLX1, CRBN,
CREBBP, CRELD1, CSNK2A1, CSNK2B, CTBP1, CTCF, CTNNA2, CTNNB1, CUBN, CUL3, CWC27, CYP2U1, CYP3A4, DAG1, DARS2, DCPS, DDOST, DHPS, DHRS3, DHX30, DLAT, DLK1, DMD, DNAJC19, DNASE2,
DNM1L, DNM2, DOCK3, DOLK, DONSON, DOT1L, DPF2, DPH2, DPM3, DPYSL5, DSE, DYNC1H1, DYNC1I2, EBF3, EHMT1, EIF2AK1, EIF2B4, EIF3F, EIF4A2, ELFN1, EP300, ERLIN1, ERLIN2, ESAM, EXOC6B,
EXTL3, FAR1, FASTKD2, FASTKD5, FBLN1, FBXL3, FBXO11, FDXR, FEM1B, FGF3, FIG4, FITM2, FKBP14, FKRP, FLRT1, FLVCR1, FMR1, FNIP1, FOXG1, FOXP1, FRMPD4, FTH1, FTSJ1, FUCA1, FUS,
GAA, GABBR2, GALE, GALNS, GALNT2, GARS1, GATM, GET4, GJA1, GJC2, GLS, GNAI1, GNE, GNPTAB, GPRC5B, GRIA1, GRIA4, GRIK2, GRIN1, GRIN2B, GTF2H4, GTPBP2, H3-3A, HARS1, HDAC4,
HECW2, HERC2, HIVEP2, HK1, HMBS, HNRNPC, HNRNPK, HOXA1, HS6ST2, HUWE1, HYCC1, IFT140, IFT27, INPP4A, INPP5E, IQSEC1, ITPR1, ITPR3, JAG1, JKAMP, JPH1, KARS1, KAT6A, KAT8, KCNA4,
KCNK4, KDM1A, KDM2B, KDM3B, KDM4B, KDM5B, KDM6B, KIAA0753, KICS2, KIDINS220, KIF14, KIF21A, KLC2, KLHL15, KLHL20, KMT2A, KMT2C, KMT2E, KPNA3, KPTN, KY, LAMA2, LARGE1, LARS1, LBR,
LGI1, LIPT2, LMNA, LMNB1, LMNB2, LNPK, LRP4, LRP5, LRRC32, LRRC7, LSS, MACF1, MAGEL2, MAN2B2, MARS1, MAU2, MBD5, MBOAT7, MBTPS1, MCM3AP, MDGA2, MDH2, MECP2, MECR, MED13,
MED16, MEF2C, MEG3, MEGF8, MESD, MFN2, MID1, MINPP1, MKS1, MMAB, MOCS3, MORC2, MPV17, MPZ, MRAS, MRPS14, MRPS25, MSL2, MSL3, MT-TE, MTMR14, MTPAP, MYF6, MYH7, MYO9A,
MYT1L, NAA10, NARS1, NAV3, NBEA, NCAPG2, NCDN, NDC1, NDST1, NDUFA1, NDUFA12, NDUFA8, NEDD4L, NEUROD2, NEXMIF, NFASC, NFIA, NFIX, NFU1, NGLY1, NMNAT1, NONO, NOTCH3, NPHP1, NSD1,
NTNG1, NUBPL, NUDT2, ODC1, OGDH, OPA1, OPHN1, OTUD6B, OTUD7A, PACS2, PAFAH1B1, PAK1, PAK3, PCYT2, PDE10A, PDHA1, PGAP1, PGAP3, PGM2L1, PHEX, PHKA2, PHKB, PHKG2, PHOX2A, PI4KA,
PIEZO2, PIGC, PIGG, PIGO, PLAA, PLEC, PLOD1, PLP1, PMPCA, PNP, PNPLA2, POGZ, POLR1A, POLR1C, POLR2A, POLR3B, POLR3K, POMK, POMT1, POMT2, PPFIA3, PPIB, PPP2CA, PPP2R1A, PPP2R5C,
PPP2R5D, PRIM1, PRMT7, PTEN, PUM1, PUS7, RAB11B, RAB3GAP1, RAB3GAP2, RAD51, RAI1, RALA, RBL2, RBPJ, RBSN, RETREG1, RFC4, RNU12, RNU2-2, RNU4-2, RNU5B-1, RNU6ATAC, ROBO3, ROGDI, RORA,
RPL10, RTL1, RTN2, RUBCN, RUSC2, RYR1, RYR3, SATB1, SCAF4, SCN2A, SCN8A, SCO2, SDHB, SELENOI, SELENON, SEMA6B, SET, SETD5, SGSM3, SHMT2, SHOC2, SIGMAR1, SIK3, SKOR2, SLC12A2,
SLC16A2, SLC18A2, SLC25A1, SLC25A12, SLC25A42, SLC2A1, SLC31A1, SLC37A4, SLC39A8, SLC5A7, SLC6A3, SLC9A1, SLC9A6, SLC9A7, SMARCA2, SMARCD1, SMC1A, SMC3, SMPD1, SNAP25, SNRPN, SNX14, SON, SORD, SOX4,
SPARC, SPG11, SPOP, SPTBN4, SPTLC1, SPTLC2, SPTSSA, SRCAP, SRRM2, STAG2, SUCLA2, SUPT16H, SYNE1, SYT1, TAF1, TAF4, TAF8, TAFAZZIN, TAMM41, TANGO2, TARDBP, TBR1, TCF20, TET3, TFG,
TG, TGFB3, TIMM50, TK2, TM2D3, TMEM106B, TMEM147, TMEM163, TMEM222, TMEM63A, TMEM63C, TMEM94, TMTC3, TNFRSF11B, TNNT1, TNPO3, TNRC6B, TPM2, TRA2B, TRAPPC10, TRAPPC6B, TRAPPC9, TRIM2, TRIM8, TRIO,
TRIT1, TRMT1, TRMT2B, TRMU, TRNT1, TRPM3, TRRAP, TSEN15, TTC5, TTI1, TTI2, TTN, TUBA1A, TUBB2B, TUBB3, UBE2A, UBE3A, UBQLN2, UBR5, UGDH, UGGT1, UNC13A, VAMP1, VLDLR, VPS13B,
VPS35L, VPS51, VRK1, WASF1, WASHC4, WDR26, WDR4, WDR45, WDR81, WDR83OS, WLS, WSB2, XYLT1, YARS1, YIF1B, YWHAZ, YY1, ZBTB11, ZC4H2, ZEB2, ZFX, ZNF142, ZNF148, ZNF407, ZRSR2,
ZSWIM6
